Organism: Homo sapiens
Source: Orphanet rare diseases and associated genes

Associated genes (1):
- CENPF (centromere protein F): disease-causing germline mutation(s), PMID:25564561 PMID:26820108

Disease: Stromme syndrome
A rare multiple congenital anomalies syndrome usually characterized by microcephaly, ocular anomalies such as microphthalmia, and apple-peel intestinal atresia. Facial dysmorphism is reported in some cases and may include narrow or sloped forehead, hypertelorism, microphthalmia, dysplastic, edematous deep-set eyes, short palpebral fissures, large or low set ears, broad nasal root, anteverted or broad nasal tip, long philtrum, micrognathia, thin upper vermillion, large mouth and skin tag on the cheek. Motor delay and intellectual disability have been reported. Heart, brain, craniofacial abnormalities, renal hypoplasia and other anomalies (e.g. lower limb edema, thrombocytopenia) are variably present. Rarely, cases without intestinal atresia, microcephaly or developmental delay can be found. Severe lethal cases have also been reported.
Identifier: ORPHA:506307
Parent terms: is a Syndromic intestinal malformation; is a Anterior segment developmental anomaly with extraocular manifestations; is a Multiple congenital anomalies/dysmorphic syndrome-intellectual disability; is a Genetic multiple congenital anomalies/dysmorphic syndrome-intellectual disability; is a Rare genetic disorder with progressive retinal vasculopathy as a major feature; is a Renal ciliopathy; is a Retinal ciliopathy; is a Rare disorder with progressive retinal vasculopathy as a major feature
